Organism: Homo sapiens
Source: DSigDB
Evidence: text mining of abstracts

Genes named with it (85):
- CD19 (CD19 molecule): PMID 23041950, 24433007, 23426279, 21483439, 22981118, 23087804
- CYCS (cytochrome c, somatic): PMID 23055042, 22717582, 23228943, 20856197, 23430344, 22232851
- PLXNA3 (plexin A3): PMID 20042378, 20407035, 21667440, 22614971, 22304010, 22615603
- IL2 (interleukin 2): PMID 21539469, 21539469, 24374478, 24374478, 24393897
- HBB (hemoglobin subunit beta): PMID 20560246, 24778077, 22980138, 21338278, 22584851, 24769598
- TUBE1 (tubulin epsilon 1): PMID 20587529, 20334421, 21539396, 19880245, 20348394, 23666744
- GINS1 (GINS complex subunit 1): PMID 20669965, 24070327, 21693768, 20877355, 20877355, 24651037
- TMED1 (transmembrane p24 trafficking protein 1): PMID 21074342, 24335377, 20539272, 23318862, 20409415, 20552750
- ADM (adrenomedullin): PMID 20361941, 21984150, 22344570, 22784390, 22800348, 22232851
- BCL6 (BCL6 transcription repressor): PMID 22147991, 21700526, 20498406, 23335369, 25054764, 21718130
- PRDX2 (peroxiredoxin 2): PMID 22174631, 21708136, 23673445, 21806349, 23449635, 22234679
- MCL1 (MCL1 apoptosis regulator, BCL2 family member): PMID 22108005, 23055042, 22178383, 24213508, 19874310, 24814395
- BCL2L1 (BCL2 like 1): PMID 22051979, 22479469, 23991582, 24814395, 21355779, 20201946
- UBE2K (ubiquitin conjugating enzyme E2 K): PMID 22397410, 23465077, 23465077, 23465077, 23465077
- ALB (albumin): PMID 21482186, 24590536, 24405259, 24405259, 22584851, 24671846
- ASRGL1 (asparaginase and isoaspartyl peptidase 1): PMID 22911257, 20230577, 20016538, 19925050, 23225457, 23666744
- PR@: PMID 22885989, 23763919, 24051260, 20694800, 20394205, 24831981
- ABCG2 (ATP binding cassette subfamily G member 2 (JR blood group)): PMID 22826468, 20688953, 22617232, 23673445, 20936466, 20936466
- CYP2C8 (cytochrome P450 family 2 subfamily C member 8): PMID 21658147, 19467705, 21968951, 22627576, 21404110, 21225912
- DNTT (DNA nucleotidylexotransferase): PMID 22259636, 20409415, 22490379, 23915977, 20603585, 21615612
- TP53 (tumor protein p53): PMID 23497288, 22476102, 24109558, 22956625, 21926351, 21967460
- DDR2 (discoidin domain receptor tyrosine kinase 2): PMID 22035416, 23488601, 23673445, 23598276, 22867044, 20068094
- ABCC2 (ATP binding cassette subfamily C member 2): PMID 22627576, 22925079, 22925079, 23484165, 20591218, 24036158
- MGMT (O-6-methylguanine-DNA methyltransferase): PMID 23948976, 23344797, 23269986, 20160062, 24162810, 23247800
- CD44 (CD44 molecule (IN blood group)): PMID 19857547, 21913215, 24013961, 20591218, 22897724
- HLP (hyperkeratosis lenticularis perstans): PMID 21968951, 21404110, 23582127, 22304011, 22617232, 21225912
- EFS (embryonal Fyn-associated substrate): PMID 23460351, 22350379, 24630538, 21298769, 20830228, 23065953
- AURKB (aurora kinase B): PMID 20016538, 22147991, 21700526, 20551277, 23525656, 23525656
- CDT1 (chromatin licensing and DNA replication factor 1): PMID 23580527, 20501632, 22457008, 23280566, 21082774, 23363351
- IRF4 (interferon regulatory factor 4): PMID 21700526, 21468264, 21476144, 25054764, 21718130, 23775019
- ABCC3 (ATP binding cassette subfamily C member 3): PMID 23122817, 23588304, 22016816, 20829196, 24036158, 21103974
- CEBPZ (CCAAT enhancer binding protein zeta): PMID 20524084, 20479545, 22167655, 21940214, 21585177, 23456620
- PARP2 (poly(ADP-ribose) polymerase 2): PMID 22971094, 22971094, 24213508, 23476680, 21286665, 20375713
- AKR1B1 (aldo-keto reductase family 1 member B): PMID 24958102, 23480866, 23564482, 20556576, 24393480, 23320431
- ABCA1 (ATP binding cassette subfamily A member 1): PMID 19998339, 20068094, 22800348, 20025643, 24434509, 24434509
- CSF2 (colony stimulating factor 2): PMID 21721457, 21030351, 21030351, 24799467, 24799467, 21984150
- RTEL1 (regulator of telomere elongation helicase 1): PMID 23212117, 22362240, 21107233, 20521053, 23053189, 23095791
- ATN1 (atrophin 1): PMID 23178377, 22200740, 23041950, 20381955, 22829969, 21650085
- CSF3 (colony stimulating factor 3): PMID 23040435, 23040435, 22463486, 22516936, 23091096, 19926148
- TSC1 (TSC complex subunit 1): PMID 24355362, 22956625, 20146790, 20371444, 21504712, 23323070
- NCAM1 (neural cell adhesion molecule 1): PMID 20548910, 22606447, 23801132, 23087804, 20409415, 22104311
- IFNA17 (interferon alpha 17): PMID 20156905, 19880501, 24005146, 21437166, 20070643, 20456345
- CDKN2A (cyclin dependent kinase inhibitor 2A): PMID 21617231, 20435884, 20435884, 21504712, 21504712, 23323070
- MTX1 (metaxin 1): PMID 22952196, 21663504, 21394895, 22376015, 21699456, 19914958
- ADAMTS13 (ADAM metallopeptidase with thrombospondin type 1 motif 13): PMID 20469972, 24481640, 23095791, 22404639, 21789621
- GBA1 (glucosylceramidase beta 1): PMID 22413767, 21325938, 22183251, 22133772, 21806349, 23621263
- CD34 (CD34 molecule): PMID 20049927, 21314484, 21789621, 24067136, 21575005, 20663567
- CASP9 (caspase 9): PMID 20544219, 23477120, 20809119, 23430344, 24651037, 22312258
- IDH2 (isocitrate dehydrogenase (NADP(+)) 2): PMID 23269986, 20160062, 20160062, 23095825, 21246521, 24162810
- MYC (MYC proto-oncogene, bHLH transcription factor): PMID 24719189, 22014048, 23233611, 24931464, 25073258, 24930440
- THM (thymoma): PMID 24403839, 21591443, 20551960, 21892103, 24326856, 24872711
- ETFB (electron transfer flavoprotein subunit beta): PMID 21116836, 23233709, 21476144, 23964157, 23099004, 22612158
- TRAPPC9 (trafficking protein particle complex subunit 9): PMID 22466243, 24231414, 20727928, 21917129, 19935386
- ATP1B1 (ATPase Na+/K+ transporting subunit beta 1): PMID 23673445, 23466650, 22632055, 24704556, 22122393, 23051672
- VIM (vimentin): PMID 21116836, 20464325, 23988381, 22639511, 21323512, 23994981
- CD4 (CD4 molecule): PMID 22496970, 23255844, 24632813, 22510767, 23092054, 20548910
- STAT3 (signal transducer and activator of transcription 3): PMID 24220563, 23051672, 23471661, 21261654, 20924967
- IL6 (interleukin 6): PMID 22029859, 23801132, 20191244, 20191244, 22445357, 22867044
- TCOF1 (treacle ribosome biogenesis factor 1): PMID 20161752, 21716204, 23902422, 20531395, 24109558, 23600134
- CD8A (CD8 subunit alpha): PMID 22104311, 20583449, 20337769, 21615612, 20839428
- LDHA (lactate dehydrogenase A): PMID 21585177, 23149845, 20433602, 21498532, 24021554, 23352640
- CASP3 (caspase 3): PMID 23129065, 24737427, 21967460, 21546534, 24213508, 21460633
- UNG (uracil DNA glycosylase): PMID 23948976, 23224361, 24630538, 23099653, 23095831, 23095825
- CYREN (cell cycle regulator of NHEJ): PMID 21319282, 21673014, 22350379, 23924991, 23197155, 21445779
- PGP (phosphoglycolate phosphatase): PMID 24341688, 21720708, 23574711, 24691740, 22312258
- ELF3 (E74 like ETS transcription factor 3): PMID 21720708, 23778405, 21150246, 23476680, 23430344, 22232851
- BCL2 (BCL2 apoptosis regulator): PMID 23971075, 23055042, 21430371, 23233611, 22717582, 23810409
- PTPRC (protein tyrosine phosphatase receptor type C): PMID 22259636, 21079314, 23986017, 22175899, 23791544, 22394191
- DES (desmin): PMID 23988381, 22639511, 19995788, 21776193, 23994981, 24112266
- PPARG (peroxisome proliferator activated receptor gamma): PMID 23334186, 22734071, 20556576, 20556576, 22510476
- ATP8A2 (ATPase phospholipid transporting 8A2): PMID 21415535, 22864744, 23743572, 23686419, 20375713, 21081808
- CD79A (CD79a molecule): PMID 22882127, 23610041, 23278643, 22259636, 24335377, 24369223
- CARD16 (caspase recruitment domain family member 16): PMID 22489828, 22038726, 22882127, 23149845, 23290977, 22459623
- ALK (ALK receptor tyrosine kinase): PMID 23166041, 22606447, 23410100, 21712478, 25018638, 22394191
- MYCN (MYCN proto-oncogene, bHLH transcription factor): PMID 22394107, 22383024, 21214410, 21172879, 19963143
- RNASEH2A (ribonuclease H2 subunit A): PMID 23557251, 21296766, 24881508, 20372824, 22232851
- INS (insulin): PMID 20119577, 24391834, 22820565, 23843497, 23843497, 22658895
- ABCC10 (ATP binding cassette subfamily C member 10): PMID 21576088, 23525656, 24481648, 24726739, 21103974
- MPO (myeloperoxidase): PMID 21404093, 24316276, 21756962, 23597961, 21068513, 22389885
- TNF (tumor necrosis factor): PMID 21835216, 22173242, 22128449, 23846384, 24374478, 23700916
- CD99 (CD99 molecule (Xg blood group)): PMID 23475435, 22557788, 20464325, 22639511, 23853184, 22466114
- VEGFA (vascular endothelial growth factor A): PMID 20431905, 19821819, 21538824, 22510476, 20332478, 24895339
- TNFRSF8 (TNF receptor superfamily member 8): PMID 23065407, 23065407, 22606447, 23775019, 22612158, 24023323
- WLS (Wnt ligand secretion mediator): PMID 23564482, 21802841, 21098696, 24648050, 20809412, 21103974
- MTOR (mechanistic target of rapamycin kinase): PMID 21331075, 20960030, 22926531, 20539272, 21851218, 20857426

Compound: Vincristine sulfate
